# Neoplasms [unspecific]

Organism: Homo sapiens
Source: miEAA, HMDD precursor

microRNAs (271):
hsa-mir-196b, hsa-mir-7-1, hsa-mir-760, hsa-mir-135b, hsa-mir-625, hsa-mir-210, hsa-mir-151a, hsa-let-7f-5p, hsa-mir-1268b, hsa-mir-425, hsa-mir-144, hsa-mir-511, hsa-mir-30b, hsa-mir-504, hsa-mir-29a, hsa-mir-429, hsa-mir-181a-2, hsa-mir-222, hsa-mir-19b-2, hsa-mir-1538, hsa-mir-622, hsa-mir-372, hsa-mir-181c, hsa-mir-146a, hsa-mir-3189,
hsa-mir-10a, hsa-mir-125b-2, hsa-mir-135a-1, hsa-mir-1267, hsa-mir-5582, hsa-mir-451a, hsa-mir-137, hsa-mir-17, hsa-mir-520h, hsa-mir-542, hsa-mir-889, hsa-mir-133b, hsa-mir-138-2, hsa-mir-19a, hsa-mir-138-1, hsa-mir-27b, hsa-mir-30c-2, hsa-mir-31, hsa-mir-323a, hsa-mir-455, hsa-mir-3175, hsa-mir-490, hsa-mir-1247, hsa-let-7c, hsa-mir-378g,
hsa-mir-620, hsa-mir-624, hsa-mir-145, hsa-mir-184, hsa-mir-378a, hsa-let-7f-2, hsa-mir-103a-2, hsa-mir-139, hsa-mir-214, hsa-mir-16-2, hsa-mir-125b-1, hsa-mir-374a, hsa-mir-493, hsa-mir-497, hsa-mir-106a, hsa-mir-4728, hsa-mir-708, hsa-mir-4746, hsa-mir-206, hsa-mir-205, hsa-let-7a-3, hsa-mir-885, hsa-mir-98, hsa-mir-191, hsa-mir-92b,
hsa-mir-520d, hsa-mir-499a, hsa-mir-1269a, hsa-mir-373, hsa-mir-107, hsa-mir-381, hsa-mir-302e, hsa-mir-24-2, hsa-mir-196a-2, hsa-mir-125a, hsa-mir-143, hsa-mir-507, hsa-mir-20b, hsa-mir-483, hsa-mir-874, hsa-mir-608, hsa-mir-9-3, hsa-mir-26b, hsa-mir-152, hsa-mir-193b, hsa-mir-638, hsa-mir-375, hsa-let-7d, hsa-mir-301b, hsa-mir-365b,
hsa-mir-302b, hsa-mir-101-1, hsa-mir-491, hsa-mir-3177, hsa-mir-30a, hsa-mir-494, hsa-mir-200b, hsa-mir-301a, hsa-mir-1268a, hsa-mir-223, hsa-mir-663a, hsa-mir-182, hsa-mir-130a, hsa-mir-519e, hsa-mir-1-2, hsa-mir-34b, hsa-mir-423, hsa-mir-24-1, hsa-mir-149, hsa-let-7a-1, hsa-mir-140, hsa-mir-1228, hsa-let-7f-1, hsa-mir-519d, hsa-mir-27a,
hsa-mir-153-2, hsa-mir-92a-2, hsa-mir-486-1, hsa-mir-9-2, hsa-mir-183, hsa-mir-3648-1, hsa-mir-185, hsa-mir-545, hsa-mir-302c, hsa-mir-299, hsa-mir-7-2, hsa-mir-449a, hsa-mir-4732, hsa-mir-199a-2, hsa-mir-501, hsa-mir-100, hsa-mir-382, hsa-mir-30e, hsa-mir-101-2, hsa-mir-519c, hsa-mir-199a-1, hsa-let-7i, hsa-mir-1224, hsa-mir-384, hsa-mir-186,
hsa-mir-22, hsa-mir-630, hsa-mir-503, hsa-mir-495, hsa-mir-198, hsa-mir-449b, hsa-mir-367, hsa-mir-32, hsa-mir-23b, hsa-let-7e, hsa-mir-211, hsa-mir-1291, hsa-mir-146b, hsa-mir-629, hsa-mir-148a, hsa-mir-221, hsa-mir-92a-1, hsa-mir-29b-2, hsa-mir-767, hsa-mir-16-1, hsa-mir-552, hsa-mir-18b, hsa-mir-18a, hsa-mir-514b, hsa-mir-199b,
hsa-let-7b, hsa-mir-652, hsa-mir-296, hsa-mir-300, hsa-mir-3148, hsa-mir-28, hsa-mir-421, hsa-mir-520b, hsa-mir-224, hsa-mir-147a, hsa-mir-181a-1, hsa-mir-320a, hsa-mir-380, hsa-mir-126, hsa-mir-106b, hsa-mir-192, hsa-mir-218-2, hsa-mir-330, hsa-mir-424, hsa-mir-133a-2, hsa-mir-141, hsa-mir-23a, hsa-mir-150, hsa-mir-133a-1, hsa-mir-132,
hsa-mir-215, hsa-mir-331, hsa-mir-1282, hsa-mir-200a, hsa-mir-371a, hsa-mir-383, hsa-mir-127, hsa-mir-96, hsa-mir-200c, hsa-mir-30c-1, hsa-mir-376a-1, hsa-mir-342, hsa-mir-452, hsa-mir-29b-1, hsa-mir-940, hsa-mir-326, hsa-let-7a-2, hsa-mir-10b, hsa-mir-510, hsa-mir-25, hsa-mir-370, hsa-mir-155, hsa-mir-532, hsa-mir-190a, hsa-mir-498,
hsa-mir-20a, hsa-mir-103a-1, hsa-mir-99a, hsa-mir-193a, hsa-mir-21, hsa-mir-302a, hsa-mir-202, hsa-mir-34c, hsa-mir-9-1, hsa-mir-208a, hsa-mir-181b-1, hsa-mir-19b-1, hsa-mir-34a, hsa-mir-520f, hsa-mir-7-3, hsa-mir-302f, hsa-mir-216a, hsa-let-7g, hsa-mir-663b, hsa-mir-203a, hsa-mir-99b, hsa-mir-520c, hsa-mir-509-1, hsa-mir-650, hsa-mir-302d,
hsa-mir-122, hsa-mir-93, hsa-mir-525, hsa-mir-6729, hsa-mir-29c, hsa-mir-1248, hsa-mir-218-1, hsa-mir-634, hsa-mir-204, hsa-mir-500a, hsa-mir-153-1, hsa-mir-4466, hsa-mir-15b, hsa-mir-195, hsa-mir-142, hsa-mir-335, hsa-mir-30d, hsa-mir-590, hsa-mir-15a, hsa-let-7a-5p, hsa-mir-135a-2
